Organism: Mus musculus
Source: Gene Ontology annotations
Aspect: cellular component
Evidence codes: IBA biological aspect of ancestor; IDA direct assay; IEA electronic annotation; IEP expression pattern; IMP mutant phenotype; ISO sequence orthology

Genes annotated directly (18):
- Actn2 (actinin alpha 2): is active in, ISO; IEA
- Cfl1 (cofilin 1, non-muscle): is active in, IDA (part of glutamatergic synapse; part of hippocampal formation) PMID:16388910
- Ctnna2 (catenin alpha 2): is active in, IDA (part of cerebral cortex) PMID:8909549; IDA (part of cerebellum) PMID:8909549
- Ctnnb1 (catenin beta 1): is active in, IDA (part of cerebral cortex) PMID:8909549; IDA (part of cerebellum) PMID:8909549
- Dicer1 (dicer 1, ribonuclease type III): is active in, IDA (part of glutamatergic synapse; part of neocortex) PMID:16092937; IDA (part of glutamatergic synapse; part of hippocampal formation) PMID:16092937
- Dlgap2 (DLG associated protein 2): is active in, IDA (part of glutamatergic synapse; part of cerebral cortex) PMID:19640847; IEP (part of glutamatergic synapse; part of cerebral cortex) PMID:19640847
- Fabp5 (fatty acid binding protein 5, epidermal): is active in, IDA (part of glutamatergic synapse; part of brainstem) PMID:29531087; IMP (part of glutamatergic synapse; part of brainstem) PMID:29531087
- Fam81a (family with sequence similarity 81, member A): is active in, ISO; IEA
- Fyn (Fyn proto-oncogene, Src family tyrosine kinase): is active in, ISO; IEA
- Grid2ip (glutamate receptor, ionotropic, delta 2 (Grid2) interacting protein 1): is active in, IDA (part of parallel fiber to Purkinje cell synapse) PMID:11826110; IDA (part of glutamatergic synapse; part of cerebellum) PMID:11826110
- Iqsec1 (IQ motif and Sec7 domain 1): is active in, IDA (part of glutamatergic synapse; part of retina) PMID:22886754 | located in, IEA
- Iqsec2 (IQ motif and Sec7 domain 2): is active in, IDA (part of glutamatergic synapse; part of brain) PMID:18164504; IDA (part of glutamatergic synapse; part of cerebellum) PMID:18164504; IDA (part of glutamatergic synapse; part of hippocampal formation) PMID:18164504; IEP (part of glutamatergic synapse; part of brain) PMID:18164504; 2 more | located in, IEA
- Prr7 (proline rich 7 (synaptic)): is active in, IBA; ISO
- Psd (pleckstrin and Sec7 domain containing): is active in, IDA (part of hippocampal formation) PMID:24261326; IEP (part of hippocampal formation) PMID:24261326 | located in, IDA (part of hippocampal neuron; part of dendrite) PMID:24261326
- Ptk2b (PTK2 protein tyrosine kinase 2 beta): is active in, IDA (part of glutamatergic synapse; part of hippocampal formation) PMID:28555636; ISO | located in, IEA
- Slc30a1 (solute carrier family 30 (zinc transporter), member 1): located in, ISO; IEA
- Snx1 (sorting nexin 1): is active in, IDA (part of hippocampal formation) PMID:24261326; IEP (part of hippocampal formation) PMID:24261326 | located in, IDA (part of hippocampal neuron; part of dendrite) PMID:24261326
- Tanc1 (tetratricopeptide repeat, ankyrin repeat and coiled-coil containing 1): is active in, IBA; ISO

Genes annotated directly: is active in, ISO (35):
- Abr (active BCR-related gene)
- Nr3c2 (nuclear receptor subfamily 3, group C, member 2)
- Ctnnd1 (catenin delta 1)
- Cdkl5 (cyclin dependent kinase like 5)
- Sh3gl1 (SH3-domain GRB2-like 1)
- Akap5 (A kinase anchor protein 5)
- Arhgef2 (Rho/Rac guanine nucleotide exchange factor 2)
- Gapdhrt (glyceraldehyde-3-phosphate dehydrogenase, retrotransposed)
- Wwc1 (WW, C2 and coiled-coil domain containing 1)
- Dlg3 (discs large MAGUK scaffold protein 3)
- Nr3c1 (nuclear receptor subfamily 3, group C, member 1)
- Mmp9 (matrix metallopeptidase 9)
- Nos1 (nitric oxide synthase 1, neuronal)
- Lin7b (lin-7 homolog B, crumbs cell polarity complex component)
- Dnm2 (dynamin 2)
- Sipa1l2 (signal-induced proliferation-associated 1 like 2)
- Ina (internexin neuronal intermediate filament protein, alpha)
- Tanc2 (tetratricopeptide repeat, ankyrin repeat and coiled-coil containing 2)
- Cabp1 (calcium binding protein 1)
- Baiap2 (brain-specific angiogenesis inhibitor 1-associated protein 2)
- Grip2 (glutamate receptor interacting protein 2)
- Syngap1 (synaptic Ras GTPase activating protein 1 homolog (rat))
- Bcr (BCR activator of RhoGEF and GTPase)
- Dlgap1 (DLG associated protein 1)
- Tnik (TRAF2 and NCK interacting kinase)
- Cript (cysteine-rich PDZ-binding protein)
- Gapdh (glyceraldehyde-3-phosphate dehydrogenase)
- Dlg1 (discs large MAGUK scaffold protein 1)
- Usp32 (ubiquitin specific peptidase 32)
- Shank3 (SH3 and multiple ankyrin repeat domains 3)
- Sh3gl3 (SH3-domain GRB2-like 3)
- Anks1b (ankyrin repeat and sterile alpha motif domain containing 1B)
- Gapdhrt2 (glyceraldehyde-3-phosphate dehydrogenase, retrotransposed 2)
- Exoc4 (exocyst complex component 4)
- Cask (calcium/calmodulin dependent serine protein kinase)

Genes annotated directly: located in, ISO (4):
Cit Grin2b Grin2a Gria1

GO term: postsynaptic density, intracellular component
A network of proteins adjacent to the postsynaptic membrane forming an electron dense disc. Its major components include neurotransmitter receptors and the proteins that spatially and functionally organize neurotransmitter receptors in the adjacent membrane, such as anchoring and scaffolding molecules, signaling enzymes and cytoskeletal components.
Identifier: GO:0099092
Parent terms: is a postsynaptic specialization, intracellular component; part of postsynaptic density
